Organism: Xenopus tropicalis
Source: Alliance of Genome Resources disease annotations
Evidence codes: IEA electronic annotation

Associated genes (1):
- sos1 (SOS Ras/Rac guanine nucleotide exchange factor 1): implicated via orthology, IEA based on SOS1 (Hsa)

Disease: gingival fibromatosis 1
A gingival fibromatosis that has material basis in heterozygous mutation in the SOS1 gene on chromosome 2p22.
Identifier: DOID:0070771
Synonyms: GGF1; GINGF; GINGF1; gingival fibromatosis, type 1; hereditary gingival fibromatosis 1; HGF
Parent terms: is a autosomal dominant disease; is a gingival fibromatosis
